Nicotiana plumbaginifolia: curated Gene Ontology annotations
Source: UniProt-GOA
Evidence codes: IDA direct assay; IPI physical interaction

cellular response to heat (biological process, GO:0034605)
- RBP47 (Polyadenylate-binding protein RBP47): involved in, IDA PMID:18643965

poly(A) binding (molecular function, GO:0008143)
- RBP45 (Polyadenylate-binding protein RBP45): enables, IDA PMID:11105760
- RBP47: enables, IDA PMID:11105760

protein binding (molecular function, GO:0005515)
- ATPB (ATP synthase subunit beta, mitochondrial): enables, IPI with UniProtKB:Q9LJL3 PMID:19646442

cytoplasmic stress granule (cellular component, GO:0010494)
- RBP47: located in, IDA PMID:18643965

mitochondrial matrix (cellular component, GO:0005759)
- SODA (Superoxide dismutase [Mn], mitochondrial): located in, IDA PMID:2540959

nucleus (cellular component, GO:0005634)
- RBP45: located in, IDA PMID:11105760
- RBP47: located in, IDA PMID:11105760; located in, IDA PMID:18643965
